EIF2AK1 (eukaryotic translation initiation factor 2 alpha kinase 1)
Homo sapiens, KEA3, PhosphoNetworks.rawKSI library

Content: substrates found on protein microarrays (PhosphoNetworks)

Substrates (36):
- RBM17 (RNA binding motif protein 17)
- HCLS1 (hematopoietic cell-specific Lyn substrate 1)
- TBX20 (T-box transcription factor 20)
- HLCS (holocarboxylase synthetase)
- ZAP70 (zeta chain of T cell receptor associated protein kinase 70)
- XRCC4 (X-ray repair cross complementing 4)
- RELL2 (RELT like 2)
- RSBN1 (round spermatid basic protein 1)
- LZTFL1 (leucine zipper transcription factor like 1)
- EIF4B (eukaryotic translation initiation factor 4B)
- ZYX (zyxin)
- CAMKK1 (calcium/calmodulin dependent protein kinase kinase 1)
- GPBP1L1 (GC-rich promoter binding protein 1 like 1)
- UBXN1 (UBX domain protein 1)
- ZNF784 (zinc finger protein 784)
- SFMBT1 (Scm like with four mbt domains 1)
- VHL (von Hippel-Lindau tumor suppressor)
- EIF4ENIF1 (eukaryotic translation initiation factor 4E nuclear import factor 1)
- EZH1 (enhancer of zeste 1 polycomb repressive complex 2 subunit)
- OTUD7B (OTU deubiquitinase 7B)
- EXOSC7 (exosome component 7)
- MAPK7 (mitogen-activated protein kinase 7)
- WDR45B (WD repeat domain 45B)
- PLK1 (polo like kinase 1)
- PAGE4 (PAGE family member 4)
- ASAP3 (ArfGAP with SH3 domain, ankyrin repeat and PH domain 3)
- TERF2IP (TERF2 interacting protein)
- NDUFB4 (NADH:ubiquinone oxidoreductase subunit B4)
- CSRP3 (cysteine and glycine rich protein 3)
- ABI2 (abl interactor 2)
- DDB1 (damage specific DNA binding protein 1)
- NEUROD1 (neuronal differentiation 1)
- NFATC4 (nuclear factor of activated T cells 4)
- PDCD5 (programmed cell death 5)
- MYRF (myelin regulatory factor)
- NUDT3 (nudix hydrolase 3)
